Organism: Homo sapiens
Source: Enrichr library COVID-19 Related Gene Sets 2021
Set type: gene sets from coronavirus studies: infection signatures, host interactors and screen hits
Resource: https://maayanlab.cloud/covid19/

Genes (472):
LAMB3, SERHL2, UHRF1, MUC12, HEATR4, MAN2B2, DERL3, LUM, WDR11, CDR2, APLP1, E2F7, ZER1, MELK, TRPC6, COL9A3, ANGPTL4, NBR1, BMP7, EPDR1, TLE1, ITGB6, CYP39A1, LIPG, PCDHAC2,
ZBTB26, CAV2, DNAJC10, GALNT7, PANK3, VEGFA, SLC39A8, ADAM10, SLC35G1, AQP5, CPM, CYB5R5, DIAPH3, KIF18A, FLT3, NACAD, ADD3, MYO1E, LAMC1, KLHL26, CXCL12, LPCAT3, PPFIBP2, SCLY, UBR7,
SPARC, ENTPD2, GPRASP3, DEPDC1B, ZBTB3, ALDH18A1, GNA12, KCNJ1, SUV39H1, IGFBPL1, ATP13A2, PBK, SAPCD2, NAP1L3, CANT1, CMKLR1, RAI14, MALL, RBP1, ODF2, RNASE3, MYADM, FBXL7, RSAD2, TOP3B,
AHCYL1, OSR2, FGD6, PAQR8, ALDH1L1, CCNB2, GATM, PPP2R2C, C3, SHISA2, P2RY2, GABRP, UST, LY6D, TFDP1, ABHD6, SOAT1, CDC42EP1, IGFBP3, TMT1A, IVD, GGCX, RP2, ZYG11B, NEDD1,
SMU1, FAM114A1, KCNK13, TMEM144, COPB2, MFAP4, BGN, ECEL1, PADI2, FADS2, PARPBP, MXRA8, KLHL13, RBBP9, VPS37B, CEACAM5, DDX3X, MAP2K4, SFXN2, CIZ1, IPO13, CYFIP1, CDH3, PLIN3, BPIFB2,
MTPAP, TMEM176B, TBC1D24, EGLN3, DNAJC11, CGA, SLC6A4, ANXA10, ZCCHC12, BLOC1S3, GAST, TNFRSF11A, ECM1, HENMT1, VSIG1, CNIH2, NCK2, PLK4, SMYD1, COPA, SLC25A51, SACK1D, LRP11, FANCI, FOXN4,
KIF23, KLK11, KIF20A, CDC20B, SGPL1, DLEU7, AURKA, POC1A, SS18, WDR62, TMEM209, TRMT2B, SCARA3, CP, SCIN, DHFR, PSEN2, SLC16A12, SLC22A31, RASD1, IGLL5, CDC20, CRK, UBAP2L, GPRC5A,
NR4A1, EGR1, MFAP2, NEK2, SIRAL2, SPRY2, COL3A1, PXT1, POLH, PRTN3, ITGA2, VPS54, PCOLCE2, TTYH3, DCAKD, ACSS2, MPO, FGFBP1, SEC23IP, IGFBP2, NCAM1, PRKAR2A, MAST1, ACVR1, B3GNT9,
MUC1, AKR7A2, GNLY, KRT16, CENPT, GZMB, MAP7D2, SLC17A5, CDK1, GUCY1A2, CHST1, DES, EPHB3, CYBRD1, DLG1, EIF2AK1, ZNF391, SULF2, FTO, CAB39, SCAMP4, TMPRSS2, MATN1, ACO2, HSPA2,
PLXNA2, HAVCR2, CXCL11, ZNF879, APBA1, RHOU, TAPBP, TBC1D8, ANXA8, COL1A2, EFTUD2, SDC1, CYP2S1, LPO, F13A1, SYNC, PCMTD2, CEACAM6, WNT2B, GRAMD4, SLC46A2, TTYH2, ADAM9, MOXD1, DPY19L1,
PREP, NLRP2, IRAK1, APBA2, AVIL, DYSF, RFWD3, YTHDF1, TEK, SH3RF3, PLBD2, TOR3A, DOK4, DKK3, GAN, SRC, NCAPH, FUBP3, GEMIN4, RNF26, STT3B, SPINK1, PAGE2B, EXOC2, TM7SF3,
ALDH1A2, TMTC4, SYN1, KCTD19, SMTN, TOP2A, ELANE, ACSL3, ANLN, TXNDC5, EPHA1, ACOT7, UBAP1, ANKRD29, TMEM117, LRRN4, GLE1, ERI2, UBQLN2, TBCCD1, UPK3B, RACGAP1, HSD3B7, TMEM47, TMED3,
USP38, CHRNA3, FREM1, MAOA, SEC24D, KRT17, DLGAP5, PDXP, HES6, FPR3, ADAMTS18, SLC27A1, ZKSCAN7, VEZT, ZP3, POPDC1, BRCA2, FBXO28, OAS2, ANKRD13C, SLC43A1, NPNT, HTRA1, CREBL2, SHCBP1,
SLC25A10, SLC37A4, SIGLEC14, ZNF354C, PTGIR, TINAGL1, IGFBP7, MXRA5, EHD3, SLC25A23, CLPTM1, RAD51AP1, KLHL5, PDP1, KANK2, OLFM1, HYLS1, CD7, CTNNBIP1, SLC16A1, RAB5B, CAPRIN1, BUB1, PLD3, VCPIP1,
OGDH, GPC1, RAB3D, SGMS2, NREP, KDM6A, ZNF426, WNT5A, GLDC, WDFY1, KCTD3, GJB1, CTPS1, C1S, SLC44A1, TIMP3, IDH2, TPCN1, UBE2Q2, CDT1, GZMA, EDC3, RPA1, MCU, MN1,
CLSTN1, TTI1, REM1, SLC41A2, TRIM3, ADAM21, RNF10, SEMA5A, RGL1, REC8, ATP2C1, TTPA, TMEM213, ZMAT3, ECT2, LOXL1, NIPAL3, KNTC1, SNX27, TMEM184B, MARCKSL1, EXD2, PATE2, TCN2, CLDN12,
FEM1B, KIFC1, ITLN1, ULBP2, CYP2U1, ASS1, TRIM47, ZFP36L1, TNFRSF21, DTL, FOS, TMEM62, CHAF1B, PHTF1, COL1A1, PGAM1, KRT6A, TM4SF1, GSN, SOCS6, SUSD2, LAMA3, NNT, SLC40A1, B3GNT2,
RRM2, CCL1, MPEG1, NR2E1, BTBD1, EHD2, SLC36A1, BAIAP3, SLCO2A1, KCNMA1, NPC1, COCH, PDPN, VSIG4, AZU1, SLC11A2, TM6SF2, VSIG2, YPEL1, IDE, CNNM4, AACS, TCFL5, RPS15A, API5,
CYS1, SLC12A4, MGAT2, VANGL2, UBAC2, GFRA3, DCAF12, DNTT, ADA, CALCRL, RNF39, ERGIC1, CDK5RAP1, PPP1R14C, GINS1, BAIAP2, CHST10, RGN, FKBP9, GJB2, EPHX3, HPSE

Gene set: Top 500 up genes for SARS-CoV-2 infection in Rhesus macaques at Group 1 dose in Bronchoalveolar Lavage at 10 DPI from GSE156701
Study: GSE156701
